Compound: gadodiamide
Species: Homo sapiens
Database: DSigDB
Evidence: text mining of abstracts

Genes named with it (1):
- CYREN (cell cycle regulator of NHEJ): PMID 20512864, 21421430, 20806870, 24949997, 24152931, 19363714
